regulation of postsynaptic membrane neurotransmitter receptor levels
Homo sapiens, miEAA, miRPathDB GO Biological process mature

microRNAs (2):
- hsa-miR-4467
- hsa-miR-585-3p
